distal myopathy 4
Xenopus laevis, Alliance of Genome Resources disease annotations

A distal myopathy that has material basis in heterozygous mutation in FLNC on 7q32.

Identifier: DOID:0111190
Synonyms: distal ABD-filaminopathy; distal muscular dystrophy 4; distal myopathy with posterior leg and anterior hand involvement; MPD4; WILLIAMS DISTAL MYOPATHY
Parent terms: is a distal myopathy
Evidence codes: IEA electronic annotation

Associated genes (2):
- flnc.L (filamin C L homeolog): implicated via orthology, IEA based on FLNC (Hsa)
- flnc.S (filamin C S homeolog): implicated via orthology, IEA based on FLNC (Hsa)
